complement component C1q complex
Mus musculus, Gene Ontology annotations

A protein-containing complex composed of six subunits of each of the three homologous polypeptide chains C1QA, C1QB, and C1QB. It is a subunit of the complement C1 complex. In addition to complement activation, C1q appears to have roles in homeostasis and cellular development, superoxide (O2-) production by neutrophils, blood coagulation and neurological synapse pruning.

Identifier: GO:0062167
Synonyms: C1q; Complement 1q
Parent terms: is a extracellular protein-containing complex
Aspect: cellular component
Evidence codes: IEA electronic annotation; ISO sequence orthology

Genes annotated directly (3):
- C1qa (complement component 1, q subcomponent, alpha polypeptide): part of, IEA; ISO
- C1qb (complement component 1, q subcomponent, beta polypeptide): part of, ISO
- C1qc (complement component 1, q subcomponent, C chain): part of, IEA; ISO
